thymus primordium
Danio rerio, FishEnrichr library Phenotype GeneRIF Predicted zscore

Set type: genes predicted for the term from their co-expression with genes already linked to it

Genes (51):
st14a, bmb, dnaaf11, mespba, fgf5, grk5, vgll2a, atp1a1a.2, kcnip3b, p2rx3a, pvalb7, foxq1b, clcn2c, fgf23, rhbg, hsp70.3, ifng1r, cxcr2, hsp90aa1.2, pax9, epcam, cxcl11.8, bmp15, avpr1ab, foxi3a,
gcgrb, ndr2, ghsra, aicda, tafazzin, rnf152, cyp21a2, msi2b, mmachc, nr5a1a, pcdh15a, med10, mid1ip1l, rxfp1, hcrt, neurog3, slc12a10.2, dazl, pth4, pax1b, kiss2, tnni1a, cyp19a1a, gdnfa, tshr,
pax3b
